Organism: Homo sapiens
Source: Enrichr library Rummagene kinases
Set type: gene sets mined from supplementary tables of open-access papers
Resource: https://rummagene.com/

Genes (14):
- CARD9 (caspase recruitment domain family member 9)
- DNLZ (DNL-type zinc finger)
- ENTR1 (endosome associated trafficking regulator 1)
- GPSM1 (G protein signaling modulator 1)
- INPP5E (inositol polyphosphate-5-phosphatase E)
- LHX3 (LIM homeobox 3)
- NACC2 (NACC family member 2)
- NOTCH1 (notch receptor 1)
- PMPCA (peptidase, mitochondrial processing subunit alpha)
- QSOX2 (quiescin sulfhydryl oxidase 2)
- SEC16A (SEC16 homolog A, endoplasmic reticulum export factor)
- SNAPC4 (small nuclear RNA activating complex polypeptide 4)
- TMEM250 (transmembrane protein 250)
- UBAC1 (UBA domain containing 1)

Gene set: PMC5189935-pmed.1002201.s013.xlsx-HR-HER2- Amplification-9Q34 3 1 ERBB2
Study: PMC5189935
